# GGUGCCA

Organism: Homo sapiens
Source: miEAA, miRBase Seed family mature

microRNAs (1):
- hsa-miR-3085-5p
